Organism: Homo sapiens
Source: Harmonizome dataset GeneSigDB Published Gene Signatures
Set type: PubMedID
Association: gene-PubMedID associations by PubMedID of publication reporting gene signature
Measurement: association by data aggregation

Genes (7):
- PFN1 (profilin 1)
- MGP (matrix Gla protein)
- EZR (ezrin)
- DDT (D-dopachrome tautomerase)
- CALD1 (caldesmon 1)
- ANXA6 (annexin A6)
- COL1A2 (collagen type I alpha 2 chain)

Set: 14676807-Table2
Study: PMID:14676807
Link: http://genesigdb.org/genesigdb/signaturedetail.jsp?signatureId=14676807-Table2
